GO term: atrial ventricular junction remodeling
Species: Danio rerio
Database: Gene Ontology annotations
Description: The reorganization or renovation of heart tissue that contributes to the maturation of the connection between an atrium and a ventricle.
Identifier: GO:0003294
Synonyms: atrial ventricular junction remodelling; atrioventricular junction remodeling
Parent terms: is a tissue remodeling; part of heart morphogenesis
Aspect: biological process
Evidence codes: IMP mutant phenotype

Genes annotated directly (2):
- pdlim7 (PDZ and LIM domain 7): acts upstream of or within, IMP PMID:19895804
- tbx5a (T-box transcription factor 5a): acts upstream of or within, IMP PMID:19895804
